Zfp990 (zinc finger protein 990)
Mus musculus, DoRothEA, low-confidence levels D and E

Confidence scale: A (highest, curated) to E (lowest, predicted from motifs or co-expression)

Confidence E, positive mode of regulation (220):
2510002D24Rik, 4933405L10Rik, 4933427D14Rik, Aamdc, Acbd4, Add1, Aip, Akt3, Alkbh1, Ampd3, Amz2, Anapc16, Anks3, Apbb1, Arhgap10, Arhgef17, Arhgef25, Arl3, Arl6ip4, Bivm, Brd3os, Cacnb1, Caml, Cbx7, Ccnb1ip1,
Cdadc1, Cdipt, Cdk9, Cdkn1b, Cep68, Cers5, Cfap36, Cln5, Clpb, Commd6, Copg1, Cramp1, Crtap, Crtc3, Cry2, Cryzl1, Csnk1e, Ctsb, Ctsf, Czib, Dcp1b, Dhcr7, Dipk1b, Dnajc18, Dph7,
Dtx3, Efemp2, Efhd1, Eid2b, Eif3f, Eif3g, Eif3h, Eif3l, Eif4enif1, Emd, Enkd1, Eno2, Epc1, Ercc5, Evc2, Ezh1, Fbxo31, Fbxw4, Fcgr2b, Fcgr3, Fkbp8, Flt3l, Fmc1, Fxyd1, Gon4l,
Gprasp1, Grik5, Gtf2ird2, H2aj, H2az2, Habp4, Hand2, Helq, Hid1, Hrc, Il11ra1, Il11ra2, Ilkap, Ing1, Inpp5a, Iscu, Kank2, Kat8, Klhdc1, Lama5, Lamb2, Lgi4, Lims2, Lrch1, Lrch2,
Maf1, Magi2, Maml1, Map3k3, Map7d3, Mast2, Mecp2, Mill1, Mill2, Mob2, Mrps21, Mutyh, Naca, Nacad, Negr1, Nek9, Nenf, Nfatc4, Ngdn, Npr2, Nr2f2, Nt5c3b, Numbl, P4hb, Parl,
Parp6, Pcbp4, Pcnp, Pde1a, Pfdn5, Phf1, Phf2, Piwil4, Pkd2, Plcg1, Pou6f1, Ppif, Ppp1r3f, Prkra, Prpf3, Prrt1, Rab11fip3, Radil, Rbm47, Rgs11, Rnf180, Rnf5, Rpl14, Rpl19, Rpl22,
Rpl29, Rpl37, Rpl4, Rps25, Rps27rt, Rragb, Rras, Sarnp, Scamp2, Scmh1, Sgf29, Slc25a38, Snrpn, Sobp, Sorbs3, Spata6, Spry2, Ssbp2, St6galnac6, Stmn4, Taf3, Tars3, Tcea2, Tceal1, Terf2ip,
Thap7, Thoc1, Thyn1, Timm9, Tmem240, Tmem50b, Tmem8b, Tmod2, Tnfsf12, Tns2, Tomm7, Trpc1, Trpv4, Tsc22d1, Tspyl2, Ttf1, Tubg2, Tulp3, Uimc1, Usp13, Uvrag, Vamp2, Vdac1, Vps72, Wnt6,
Xpa, Zbtb4, Zc3h10, Zcwpw1, Zfand1, Zfp2, Zfp251, Zfp28, Zfp358, Zfp438, Zfp637, Zfp647, Zfp7, Zfp763, Zfp9, Zkscan14, Zkscan17, Zrsr2-ps1, Zscan18, Zscan21
